# symbiont-mediated perturbation of host phagocytosis

Organism: Candida albicans SC5314
Source: Gene Ontology annotations
Aspect: biological process
Evidence codes: IMP mutant phenotype

A process in which in a symbiont interferes with or inhibits host phagocytosis by targeting phagocytic signaling or the cellular phagocytic machinery. The host is defined as the larger of the organisms involved in a symbiotic interaction.

Genes annotated directly (7):
- MAD2 (spindle checkpoint protein): acts upstream of or within, IMP PMID:40172223
- RIM101 (alkaline-responsive transcriptional regulator): acts upstream of or within, IMP PMID:40172223
- NMD5 (Nmd5p): acts upstream of or within, IMP PMID:40172223
- CEK1 (mitogen-activated serine/threonine-protein kinase): acts upstream of or within, IMP PMID:40172223
- FAS2 (trifunctional fatty acid synthase subunit): acts upstream of or within, IMP PMID:40138332
- GOA1 (Goa1p): acts upstream of or within, IMP PMID:23490206
- BRG1 (GATA-type transcription factor BRG1): acts upstream of or within, IMP PMID:40172223

Identifier: GO:0052067
Synonyms: disruption of host phagocytosis
Parent terms: is a symbiont-mediated perturbation of host defenses
